GO term: negative regulation of myoblast proliferation
Species: Sus scrofa
Database: Gene Ontology annotations
Description: Any process that stops, prevents or reduces the frequency, rate or extent of myoblast proliferation.
Identifier: GO:2000818
Parent terms: is a negative regulation of cell population proliferation; is a regulation of myoblast proliferation
Regulates: negatively regulates myoblast proliferation
Aspect: biological process
Evidence codes: ISS sequence or structural similarity

Genes annotated directly (1):
- MSTN (myostatin): involved in, ISS
